Organism: Mus musculus
Source: miEAA, GO Annotations indirect mature

microRNAs (1):
- mmu-miR-297a-5p

microRNA set: UMP biosynthetic process (GO:0006222)
